# proximal/distal pattern formation, imaginal disc

Organism: Drosophila melanogaster
Source: Gene Ontology annotations
Aspect: biological process
Evidence codes: IMP mutant phenotype; TAS traceable author statement

The establishment, maintenance and elaboration of the proximal/distal axis of the imaginal disc. Imaginal disks are masses of hypodermic cells, carried by the larvae of some insects after leaving the egg, from which masses the wings and legs of the adult are subsequently formed.

Genes annotated directly (2):
- Dll (Distal-less): involved in, TAS PMID:11494318
- Fbxl7 (F-box and leucine-rich repeat protein 7): involved in, IMP PMID:25107277

Further genes annotated to more specific terms (17):
- ap (apterous)
- B-H1 (BarH1)
- B-H2 (BarH2)
- dac (dachshund)
- disco (disconnected)
- Egfr (Epidermal growth factor receptor)
- hh (hedgehog)
- jing (jing)
- Lim1 (LIM homeobox 1)
- pnt (pointed)
- Ras85D (Ras oncogene at 85D)
- rho (rhomboid)
- rl (rolled)
- ru (roughoid)
- tsh (teashirt)
- vg (vestigial)
- vn (vein)

Identifier: GO:0007449
Parent terms: is a imaginal disc pattern formation; is a proximal/distal pattern formation
Child terms with annotated genes: wing disc proximal/distal pattern formation (3); leg disc proximal/distal pattern formation (16)
